Organism: Homo sapiens
Source: ChEA3 tissue library, hematopoietic
Content: genes co-expressed with the factor in samples of this tissue

Co-expressed genes (300):
NEURL4, ANAPC2, SH3BP5L, MAZ, PRRC2A, DCAF15, ARHGEF2, PPP6R1, AKT1, SBF1, MYH9, BLTP2, NOP9, KDM5C, SCAF1, PHRF1, HNRNPL, INTS1, UBTF, EIF4G1, SCYL1, DNM2, PCNX3, ZNF768, CIC,
FBXL19, NUMA1, U2AF2, NELFB, PRR12, MTA2, TRAF7, SENP3, KMT2D, HDGF, NDOR1, RP11-958N24.1, PPP1R9B, CICP16, PTBP1, MTA1, CHPF2, HNRNPUL1, TLN1, INPPL1, MGAT4B, ATXN2L, TSC22D4, ACTN4, TELO2,
USP19, EEF2, SCRIB, PBX2, TMEM259, FLNA, CSNK1G2, GRK2, DNAJC5, WASH5P, WDTC1, MARK2, FZR1, KHSRP, CEP131, SBNO2, CICP14, SNRNP70, SRRM2, ERF, ABHD17A, DGKZ, CLCN7, BAG6, SUN2,
SF3A2, HIRA, GRK6, PIEZO1, REXO1, ZNF598, TNRC18, NUP210, POLR2A, ZNF777, CLPTM1, FURIN, CAPN15, RP11-1212A22.1, ATXN7L3, SART1, SDF4, RALY, PKD1P1, HNRNPUL2-BSCL2, UPF1, NACC1, TRIM28, AP3D1, ABHD16B,
WDR81, EIF4H, ISY1-RAB43, PKN1, ILF3, INO80E, LRP5, CHTF8, LMF2, GANAB, GTF3C1, AP1B1, DAZAP1, PFKL, CNOT3, TAOK2, SREBF2, DGCR2, ARHGAP45, ACIN1, UBR4, GRAMD4, RAB35, PARP10, ESRRA,
SEC61A1, ARHGDIA, PNPLA6, GNB1, DOT1L, FBXW5, CENPB, SURF4, ZBTB7B, MAF1, HSFX1, AC000078.5, ZNF316, KLF16, CHD3, CCAR2, ZBTB12, PPP1R12C, HNRNPK, LSM14B, USP5, PSMD3, OGFR, CUL7, HGS,
PNPLA2, YKT6, NOTCH1, PGAP6, LMNB2, RAB40C, CSK, KCNAB2, ZNF865, ACADVL, APH1A, ATAD3A, LAMP1, CALM3, PREX1, USP20, SKIC2, PLEKHM2, GSK3A, FLII, ARFGAP1, CLASRP, RASAL3, TMEM102, DYNC1H1,
PPP6R2, UBALD1, PRPF19, SRRT, ZC3H3, SRCAP, ZC3H7B, CTC-281F24.5, RTEL1, SH3GLB2, FAM53B, BRD2, SEPTIN9, HCFC1, ATP13A1, EIF4A1, RP11-343C2.11, MOGS, PACSIN2, UNC13D, FBRS, GNB2, DDX54, LTB4R2, HSF1,
SREBF1, LDB1, MAPK8IP3, RAB5C, FREY1, LRFN4, ARHGAP4, C11orf42, ZDHHC8, PPAN-P2RY11, EHBP1L1, FKBP8, AC005943.2, MARCKSL1P1, ZER1, AMDHD2, NBEAL2, ARHGEF1, STK11, SMG5, NUTM2A, RAVER1, GNAI2, NCOR2, HNRNPUL2,
LEMD2, TBC1D9B, MTOR, RAPGEF1, KLF13, SPN, UBE2M, HDAC10, SEC16A, LZTS2, DOCK2, SLC38A10, CLUH, FAM78A, NOP53, ZNF512B, CAPN1, TMEM250, LASP1, CTDP1, IMPDH1, RPL23AP42, NFE2L1, RPS2, BTBD2,
PCBP1, SF3A1, RAI1, ZMIZ2, LMNB1, RP4-816N1.8, H2AX, LENG8, TMEM129, TLE5, MYO1G, PCYT2, NUTM2D, VARS1, PLXND1, USF2, HDLBP, ZNF653, CCDC106, PTPN23, GMIP, ATP2A3, EGLN2, FOXO4, MYO9B,
SLC26A1, CPSF1, YBX1, RASGRP2, DDX17, LINGO3, GLYR1, TACC3, TET3, CORO1B, LRCH4, LIMD2, ACAP3, DDX39B, ARAP1, ATP1A1, SF1, MAML1, ZNF787, CDKN1B, MSN, ELK1, RIN3, FASN, ALX3

Transcription factor: ZNF646 (zinc finger protein 646)
